LRRFIP2 (Homo sapiens): relations recorded in MSigDB transcription factor motif sets

LRRFIP2 has its expression controlled by CEBPA; DBP; ELF2; ELK1; HNF1A; JUN; MAFG; NF1; NFE2; NFE2L2; NKX2-1; PAX2; POU1F1; PTF1A; SP1; ZEB1.